Organism: Homo sapiens
Source: Enrichr library PhenGenI Association 2021
Set type: genes mapped to variants associated with a trait
Resource: https://www.ncbi.nlm.nih.gov/gap/phegeni

Genes (32):
ADAMTS6, AGBL1, BAZ1A, BHLHE41, CUL3, CYMP, DOCK10, EMB, ENPP6, FYB1, GPRIN3, HCN1, HNRNPKP3, LIMD1-AS1, MAGEC2, MAGI2, MAPRE1P2, NAV3, NLK, PGAM1P5, RPL23AP54, RPL31P31, RPL9P23, RSL24D1P7, SACM1L,
SNCA, SPANXN4, STOX2, TNC, USP44, WDFY4, ZHX3

Gene set: Bupropion
